# MP_ABNORMAL_STELLATE_GANGLION_MORPHOLOGY

Organism: Mus musculus
Source: MSigDB 2026.2.Mm, Mammalian Phenotype Ontology

any structural anomaly of the group of neurons formed by the fusion of the inferior cervical and first thoracic ganglia

Members (5):
- Alk (anaplastic lymphoma kinase)
- Creb1 (cAMP responsive element binding protein 1)
- Elp1 (elongator complex protein 1)
- Ntf3 (neurotrophin 3)
- Ret (ret proto-oncogene)

Exact source: MP:0001017
